Organism: Schizosaccharomyces pombe
Source: Gene Ontology annotations
Aspect: biological process
Evidence codes: IMP mutant phenotype

Genes annotated directly (1):
- atf1 (Atf-CREB family transcription factor Atf1): involved in, IMP PMID:18375981

GO term: negative regulation of reciprocal meiotic recombination
Any process that decreases the frequency, rate or extent of recombination during meiosis. Reciprocal meiotic recombination is the cell cycle process in which double strand breaks are formed and repaired through a double Holliday junction intermediate.
Identifier: GO:0045128
Synonyms: down regulation of meiotic recombination; down-regulation of meiotic recombination; downregulation of meiotic recombination; suppression of meiotic recombination
Parent terms: is a regulation of reciprocal meiotic recombination; is a negative regulation of meiotic nuclear division; is a negative regulation of DNA recombination
Regulates: negatively regulates reciprocal meiotic recombination
